# PMC3465532-NIHMS393293-supplement-1.pdf-21-ESR1 ESR1

Organism: Homo sapiens
Source: Enrichr library Rummagene transcription factors
Set type: gene sets mined from supplementary tables of open-access papers
Resource: https://rummagene.com/

Genes (26):
ERCC1, FOXO3, MAP2K1, GAB4, KRAS, INPP4B, MRE11, ERBB3, ESR1, MAPK8, MAPK9, FN1, IGFBP2, MAPK1, ERRFI1, IRS1, LCK, GAB2, PTK2, ERBB2, STK11, IGF1R, XRCC5, GATA3, MSH2,
HSPA1A

Study: PMC3465532
